# procollagen-proline dioxygenase activity

Organism: Homo sapiens
Source: Harmonizome dataset GO Molecular Function Annotations 2023
Set type: molecular function
Association: gene-molecular function associations from curated gene annotations
Measurement: association by literature curation

Catalysis of the reaction: procollagen L-proline + 2-oxoglutarate + O2 = procollagen trans-hydroxy-L-proline + succinate + CO2. (Gene Ontology, GO_0019798)

Genes (8):
- P3H1 (prolyl 3-hydroxylase 1)
- P3H2 (prolyl 3-hydroxylase 2)
- P3H3 (prolyl 3-hydroxylase 3)
- P4HA1 (prolyl 4-hydroxylase subunit alpha 1)
- P4HA2 (prolyl 4-hydroxylase subunit alpha 2)
- P4HA3 (prolyl 4-hydroxylase subunit alpha 3)
- P4HB (prolyl 4-hydroxylase subunit beta)
- P4HTM (prolyl 4-hydroxylase, transmembrane)

Link: http://amigo.geneontology.org/amigo/term/GO:0019798
